Organism: Homo sapiens
Source: Harmonizome dataset HMDB Metabolites of Enzymes
Set type: metabolite
Association: protein-metabolite associations by manual literature curation
Measurement: association by literature curation

Genes (77):
PLSCR1, LPCAT2, ATP9A, LCAT, PLA2G12B, ABCB4, PITPNM3, ATP11C, PLD4, CHPT1, PLA2G4E, APOA5, PCTP, PLD3, LPCAT3, PLD1, PLA2G12A, PLB1, PLA2G2A, SCGB1A1, PLSCR2, ATP8A1, PNPLA6, MOGAT2, PLA2G4B,
PLD2, PITPNM1, PLSCR5, PCYT1B, ARFGAP1, PLA2G2C, PTDSS1, PLA2G4D, LPCAT1, SGMS2, PLA2G3, PLA2G15, ATP11B, PLA2G10, PEMT, PCYT1A, ATP8B4, ATP10A, PLTP, PITPNA, ATP8B3, ATP8B1, PLD6, ATP10B, PLA2G5,
PLA2G2D, ATP10D, SGMS1, PITPNM2, PITPNB, PLA2G4C, BDH1, PLSCR4, PEBP4, CHKA, ATP8A2, LYPLA2, LRAT, PLA2G4A, PLA2G2F, LYPLA1, ATP11A, PLA2G2E, PLA2G6, PLA2G4F, CEPT1, PEBP1, PLCD3, PLSCR3, CLC,
ATP8B2, PLA2G1B

Set: PC(16:1(9Z)/16:1(9Z))
Link: http://www.hmdb.ca/metabolites/HMDB08002
